GO term: positive regulation of chondrocyte proliferation
Species: Bos taurus
Database: Gene Ontology annotations
Description: Any process that increases the frequency, rate or extent of the multiplication or reproduction of chondrocytes by cell division, resulting in the expansion of their population. A chondrocyte is a polymorphic cell that forms cartilage.
Identifier: GO:1902732
Synonyms: positive regulation of cartilage cell proliferation; positive regulation of chondrocyte cell proliferation; up regulation of cartilage cell proliferation; up regulation of chondrocyte cell proliferation; up regulation of chondrocyte proliferation; up-regulation of cartilage cell proliferation
Parent terms: is a positive regulation of cell population proliferation
Regulates: positively regulates chondrocyte proliferation
Aspect: biological process
Evidence codes: IEA electronic annotation; ISS sequence or structural similarity

Genes annotated directly (4):
- SIX2 (SIX homeobox 2): involved in, IEA
- LTF (lactotransferrin): involved in, ISS
- SOX9 (SRY-box transcription factor 9): involved in, IEA
- SIRT6 (sirtuin 6): involved in, IEA
